Set: Pyogenic Arthritis, Pyoderma Gangrenosum and Acne
Species: Homo sapiens
Database: Enrichr library DisGeNET
Set type: genes associated with a disease
Resource: https://www.disgenet.org

Genes (14):
- ABCC11 (ATP binding cassette subfamily C member 11)
- ABCC8 (ATP binding cassette subfamily C member 8)
- FOSL1 (FOS like 1, AP-1 transcription factor subunit)
- FXN (frataxin)
- MEFV (MEFV innate immunity regulator, pyrin)
- MVK (mevalonate kinase)
- NLRP3 (NLR family pyrin domain containing 3)
- PSTPIP1 (proline-serine-threonine phosphatase interacting protein 1)
- PTPN12 (protein tyrosine phosphatase non-receptor type 12)
- PTPN18 (protein tyrosine phosphatase non-receptor type 18)
- RABEP2 (rabaptin, RAB GTPase binding effector protein 2)
- S100A8 (S100 calcium binding protein A8)
- SPI1 (Spi-1 proto-oncogene)
- TNF (tumor necrosis factor)
